Set: renal cell carcinoma
Species: Homo sapiens
Database: Harmonizome dataset GAD Gene-Disease Associations
Description: A carcinoma arising from the renal parenchyma. The incidence of renal cell carcinoma has increased by 35% from 1973 to 1991. There is a strong correlation between cigarette smoking and the development of renal cell carcinoma. The clinical presentation includes : hematuria, flank pain and a palpable lumbar mass. A high percentage of renal cell carcinomas are diagnosed when an ultrasound is performed for other purposes. Diagnostic procedures include: ultra sound, intravenous pyelography and computed tomography (CT). Radical nephrectomy is the standard intervention procedure. Renal cell carcinoma is generally considered to be resistant to radiation treatment and chemotherapy.. A heterogeneous group of sporadic or hereditary carcinoma derived from cells of the KIDNEYS. There are several subtypes including the clear cells, the papillary, the chromophobe, the collecting duct, the spindle cells (sarcomatoid), or mixed cell-type carcinoma. (Experimental Factor Ontology, EFO_0000681)
Set type: disease
Association: gene-disease associations curated from genetic association studies
Measurement: genetic association by data aggregation from genome-wide association and other genetic association studies

Genes (4):
- HLA-A (major histocompatibility complex, class I, A)
- SDHB (succinate dehydrogenase complex iron sulfur subunit B)
- VDR (vitamin D receptor)
- VHL (von Hippel-Lindau tumor suppressor)
